Organism: Homo sapiens
Source: Harmonizome dataset GO Biological Process Annotations 2023
Set type: biological process
Association: gene-biological process associations from curated gene annotations
Measurement: association by literature curation

Genes (18):
- CCSAP (centriole, cilia and spindle associated protein)
- CKAP5 (cytoskeleton associated protein 5)
- KATNB1 (katanin regulatory subunit B1)
- KIF14 (kinesin family member 14)
- KIF18A (kinesin family member 18A)
- KIF18B (kinesin family member 18B)
- KIF19 (kinesin family member 19)
- KIF24 (kinesin family member 24)
- KIF2A (kinesin family member 2A)
- KIF2B (kinesin family member 2B)
- KIF2C (kinesin family member 2C)
- NCKAP5 (NCK associated protein 5)
- NCKAP5L (NCK associated protein 5 like)
- STMN1 (stathmin 1)
- STMN2 (stathmin 2)
- STMN3 (stathmin 3)
- STMN4 (stathmin 4)
- STMND1 (stathmin domain containing 1)

Gene list: microtubule depolymerization
The removal of tubulin heterodimers from one or both ends of a microtubule. (Gene Ontology, GO_0007019)
Link: http://amigo.geneontology.org/amigo/term/GO_0007019
